regressive spondylometaphyseal dysplasia
Homo sapiens, GenCC gene-disease validity submissions

Identifier: MONDO:0018663

Genes (1):
- LBR (lamin B receptor): moderate (autosomal recessive, ClinGen) PMID:12490533 PMID:23824842; strong (autosomal recessive, Labcorp Genetics (formerly Invitae)) PMID:23824842 PMID:25348816; supportive (autosomal recessive, Orphanet) PMID:23824842 PMID:25348816
